GO term: 2,3-dihydro-2,3-dihydroxybenzoate dehydrogenase activity
Species: Escherichia coli K-12
Database: Gene Ontology annotations
Description: Catalysis of the reaction: (2S,3S)-2,3-dihydroxy-2,3-dihydrobenzoate + NAD+ = 2,3-dihydroxybenzoate + H+ + NADH.
Identifier: GO:0008667
Parent terms: is a oxidoreductase activity, acting on the CH-CH group of donors, NAD or NADP as acceptor
Aspect: molecular function
Evidence codes: EXP inferred from experiment; IDA direct assay; IEA electronic annotation

Genes annotated directly (1):
- entA (2,3-dihydro-2,3-dihydroxybenzoate dehydrogenase): enables, EXP PMID:2144454; IDA PMID:2521622; IEA
